TKTL1 (Homo sapiens): relations recorded in curated interaction databases

TKTL1 interacts with ATF2 (BIND) [PMID 15546613]; CTCF (BIND) [PMID 15669143]; DNAJB5 (IntAct/BioGRID) [PMID 28514442, 33961781]; E2F1 (BIND) [PMID 11799066, 11799067]; E2F2 (BIND) [PMID 11799066]; E2F3 (BIND) [PMID 11799066]; E2F4 (BIND) [PMID 11799066, 11799067, 15525513, 15782160]; H3-3A (BIND) [PMID 15669143]; H3-3B (BIND) [PMID 15669143]; HSP90AB4P (IntAct/BioGRID) [PMID 28514442, 33961781]; JUN (BIND) [PMID 15546613]; POLR2A (BIND) [PMID 15899964]; RBL1 (BIND) [PMID 11799066]; RBL2 (BIND) [PMID 11799066, 15525513]; RICTOR (IntAct/BioGRID) [PMID 28514442]; TAF1 (BIND) [PMID 15899964]; TUBA1A (IntAct/BioGRID) [PMID 28514442]; TUBB8 (IntAct/BioGRID) [PMID 28514442, 33961781]; VSIG8 (IntAct/BioGRID) [PMID 28514442, 33961781].